Organism: Homo sapiens
Source: Enrichr library Rare Diseases AutoRIF ARCHS4 Predictions
Set type: genes associated with a disease
Resource: https://amp.pharm.mssm.edu/geneshot/

Genes (200):
ABCD1, ACSL1, ACSM5, ADH1A, AFM, AGXT, ALB, ALDH4A1, AMBP, AMPD3, ANG, ANGPTL3, APH1A, APOA5, APOC1, APOC2, APOC4-APOC2, APOH, ARAP1, ARG1, ARHGEF10L, ARHGEF11, ARHGEF2, ASGR2, BCL3,
C1QC, C1RL, C2, C3, C4A, C4BPA, C8A, C8B, CD68, CEBPB, CERS2, CFB, CFHR5, CHMP4B, CLCN7, CPB2, CREG1, CTDSP1, CTSA, CTSD, CTSZ, CYP27A1, CYP2C8, CYP2C9, CYP2D6,
CYP2E1, DNM2, DPYS, EHBP1L1, EHD1, ELF4, ELL, EMILIN2, EPHX1, F11, F2, F7, FBRS, FCGRT, FGA, FGB, FGL1, FOSL2, FTCD, FURIN, GAA, GAK, GJB1, GLYCTK, GNAI2,
GRAMD1A, GRINA, GRN, H6PD, HAO1, HCK, HELZ2, HGD, HP, HPD, HPN, HPR, HPX, HSD17B6, ICAM1, IGF2R, IL13RA1, ISY1-RAB43, ITIH1, ITIH3, ITIH4, KHNYN, KNG1, LAMP1, LILRB2,
LILRB4, LRP10, MAN2B1, MAPKAPK2, MAT1A, MBL2, MGAT1, MINK1, MOB3C, MOGS, MST1, MTND4P20, MYO9B, NAGLU, NFKB2, NINJ1, NUCB1, OGFR, ORM1, ORM2, OSGIN1, PACSIN2, PAH, PARP10, PFKFB3,
PIK3R5, PILRA, PIM3, PLAUR, PLEKHM2, PLEKHO2, PLG, PNPLA6, POR, PRKCD, PROC, PRODH2, PSAP, RAB20, RAB35, RAB5C, RAPGEF1, RELB, RNF19B, RP5-966M1.6, RXRA, SAA4, SBNO2, SDF4, SDS,
SELENOP, SERPINA1, SERPINA4, SERPINC1, SERPIND1, SERPINF2, SIGLEC1, SIRPA, SLC15A3, SLC22A1, SLC22A7, SLC2A2, SLC38A3, SLC66A2, SLCO1B1, SPHK1, SPSB1, SQOR, SRC, STAT6, STK40, TBC1D2B, TCIRG1, TDO2, TFE3,
TGOLN2, TICAM1, TLN1, TMBIM1, TMEM127, TMEM63B, TNFAIP2, TNFRSF14, TNFRSF1B, TNIP1, TOM1, TPP1, TRAF1, TRIM25, TYMP, UGT1A4, UGT2B10, UGT2B7, UNC93B1, UPF1, VASP, VTN, WDR81, ZC3H12A, ZDHHC5

Gene list: Plasma thromboplastin antecedent deficiency
